# adult doublesex prC TN2 (male) neuron

Organism: Drosophila melanogaster
Source: Alliance of Genome Resources curated wild-type expression

Doublesex-expressing neuron of the adult male that has its cell body in a more posterior part of the prothoracic neuromere, on the ventral side.

Genes expressed here (1):
- dsx (doublesex): (adult stage, in situ reporter) PMID:20454565

Identifier: FBbt:00047375
Synonyms: doublesex-expressing prothoracic TN2 neuron C; dsx-prC
Parent terms: is a prothoracic neuron; is a adult doublesex TN2 (male) neuron
